Organism: Caenorhabditis elegans
Source: Alliance of Genome Resources curated wild-type expression

Genes expressed here (4):
- sin-3 (Paired amphipathic helix protein sin-3): (Nematoda Life Stage, in situ reporter) PMID:17506990
- mab-7 (Protein male abnormal 7): (Nematoda Life Stage, in situ reporter) PMID:17959165
- unc-130 (Forkhead box protein unc-130): (Nematoda Life Stage, in situ reporter) PMID:11018016
- ram-5 (ZP domain-containing protein): (Nematoda Life Stage, in situ reporter) PMID:10899109

Structure: R1stR
Post-embryonic cell of pedigree V5R.pppppapp, male sensory rays, structural cell.
Identifier: WBbt:0004043
Synonyms: V5R.pppppapp
Parent terms: is a post-embryonic cell; is a ray structural cell; part of ray 1 right
